GO term: positive regulation of DNA damage checkpoint
Species: Rattus norvegicus
Database: Gene Ontology annotations
Description: Any process that activates or increases the frequency, rate or extent of a DNA damage checkpoint.
Identifier: GO:2000003
Parent terms: is a positive regulation of cell cycle checkpoint; is a regulation of DNA damage checkpoint
Regulates: positively regulates DNA damage checkpoint signaling
Child terms with annotated genes: positive regulation of mitotic DNA damage checkpoint (1)
Aspect: biological process
Evidence codes: IEA electronic annotation; ISO sequence orthology

Genes annotated directly (2):
- Tti1 (TELO2 interacting protein 1): involved in, IEA; ISO
- Ccar2 (cell cycle and apoptosis regulator 2): involved in, IEA; ISO

Further genes annotated to more specific terms (1):
Map3k20
